prostaglandin E receptor activity
Bos taurus, Gene Ontology annotations

Combining with prostaglandin E (PGE(2)) to initiate a change in cell activity.

Identifier: GO:0004957
Synonyms: PGE(2) receptor activity
Parent terms: is a prostaglandin receptor activity
Aspect: molecular function
Evidence codes: IBA biological aspect of ancestor; IEA electronic annotation; ISS sequence or structural similarity

Genes annotated directly (5):
- HPGD (15-hydroxyprostaglandin dehydrogenase): enables, ISS
- PTGER1 (prostaglandin E receptor 1): enables, IEA; IBA
- PTGER2 (prostaglandin E receptor 2): enables, IEA; IBA
- PTGER3 (prostaglandin E receptor 3): enables, IEA; IBA
- PTGER4 (prostaglandin E receptor 4): enables, IEA; IBA; ISS
